Organism: Aspergillus nidulans FGSC A4
Source: Gene Ontology annotations
Aspect: biological process
Evidence codes: IEA electronic annotation

Genes annotated directly: involved in, IEA (11):
ANIA_01237 ANIA_03653 ANIA_05406 ANIA_06069 ANIA_06616 ANIA_07325 ANIA_09092 ANIA_10470 ino80 lig4 slx4

Further genes annotated to more specific terms (274):
ANIA_06076 ANIA_00855 ANIA_00730 ANIA_05092 ANIA_02256 ANIA_03546 kin28 ANIA_10518 alkA ANIA_06583 ku70 ANIA_02724 ANIA_02670 ANIA_03619 ANIA_10415 ANIA_04331 ANIA_00957 ANIA_06186 eaf1 ccr4 ANIA_05479 ANIA_08064 esa1 radC ANIA_04710
ANIA_08014 ANIA_05253 ANIA_06891 ANIA_10434 ANIA_06261 ANIA_10497 ANIA_07103 ANIA_03062 ANIA_02087 ANIA_10625 ANIA_00387 ANIA_00304 ANIA_04555 ANIA_05216 bimG ANIA_04399 ANIA_00596 uvsJ npl4 clf1 ANIA_10794 ANIA_01564 ANIA_07308 ANIA_05227 ANIA_07015
ANIA_08259 ANIA_08742 ANIA_00556 ANIA_04587 ANIA_00582 mpt ANIA_10649 ANIA_10635 ANIA_10443 ANIA_02278 ANIA_05514 ANIA_07742 ANIA_10017 ANIA_10771 ANIA_06070 ANIA_02713 ANIA_00126 rrd1 tof1 ANIA_03811 ANIA_03890 ANIA_05471 ANIA_02973 ANIA_02935 ANIA_00881
ANIA_07296 ANIA_08576 uvsH ANIA_04789 ANIA_04883 ANIA_04771 ANIA_10840 ANIA_04289 ANIA_00437 ANIA_03951 ANIA_05617 ANIA_00153 ANIA_01660 ANIA_06878 sld5 ANIA_02446 ANIA_03629 ANIA_07439 ANIA_10855 ANIA_10322 ANIA_08205 ANIA_04272 ANIA_06300 pps1 ANIA_04283
ANIA_07977 ANIA_03451 ANIA_07759 ANIA_07723 ANIA_05911 ku80 ANIA_10145 ANIA_06896 ANIA_05903 yaf9 psf3 rad14 swc4 ANIA_07994 ANIA_01668 rad5 ANIA_00076 ANIA_05569 ANIA_05676 ANIA_03450 skpA ANIA_02214 ANIA_01282 ANIA_04797 dot1
pob3 ANIA_07465 ANIA_10076 ANIA_03753 ANIA_08876 ANIA_00368 ANIA_06827 ANIA_04751 ANIA_00604 ANIA_03372 pol2 ANIA_01231 ANIA_10240 ANIA_03471 ANIA_04678 ANIA_07538 ANIA_06054 ANIA_09436 ANIA_01435 ANIA_03033 ANIA_10523 ANIA_02637 ANIA_10846 ANIA_04161 msh3
ANIA_01928 ANIA_07782 ANIA_07845 ANIA_00253 ANIA_05992 ANIA_01221 ANIA_02141 ANIA_06988 ANIA_03797 ANIA_10978 ANIA_05235 pif1 ANIA_00228 psf1 ANIA_10256 ANIA_06678 sitA ANIA_05620 ANIA_10962 cbfA ANIA_01961 mus81 ANIA_00598 ANIA_05751 ANIA_02714
ANIA_02661 ANIA_04959 ANIA_05188 ANIA_09091 ANIA_00872 ANIA_03129 ANIA_07499 ANIA_01843 ANIA_08724 ANIA_04432 ANIA_03035 adaB ANIA_01479 mph1 ANIA_10757 ANIA_08702 ANIA_01708 ANIA_06728 ANIA_02616 ANIA_08713 ANIA_03186 ANIA_05165 ANIA_02635 ANIA_02491 ANIA_10181
rpt4 fen1 ANIA_05470 ANIA_03620 ANIA_03980 ANIA_02527 ANIA_06298 ANIA_04736 ANIA_05881 atrA ANIA_00260 ANIA_01245 ANIA_01207 ANIA_03947 ANIA_02796 ANIA_03144 ANIA_06682 ANIA_08201 ANIA_02969 ANIA_02185 ANIA_02739 ANIA_06303 ANIA_03909 ANIA_06114 ANIA_00138
ANIA_06517 ANIA_03446 ANIA_05112 ANIA_06905 ANIA_05892 slx1 ANIA_00040 ANIA_02304 ANIA_04365 ANIA_04348 ANIA_02139 psf2 ANIA_07435 ANIA_01779 ANIA_04752 ANIA_10632 ANIA_04519 ANIA_00103 ANIA_10072 ANIA_02163 ANIA_10555 ANIA_10712 ANIA_05254 ANIA_06977 ANIA_10755
sld2 ANIA_03373 ANIA_02711 ANIA_05114 tel1 ANIA_01906 ANIA_00376 chl1 ANIA_09467 ANIA_03644 ANIA_07260 ANIA_07143 ANIA_10621 ANIA_00809 ANIA_00808 ANIA_08648 acnA ANIA_05483 ANIA_06966 ANIA_07423 ANIA_10677 ANIA_04072 ANIA_07094 ANIA_06316

GO term: DNA metabolic process
Any cellular metabolic process involving deoxyribonucleic acid. This is one of the two main types of nucleic acid, consisting of a long, unbranched macromolecule formed from one, or more commonly, two, strands of linked deoxyribonucleotides.
Identifier: GO:0006259
Synonyms: cellular DNA metabolism; DNA metabolism
Parent terms: is a nucleic acid metabolic process
Child terms with annotated genes: telomere maintenance (25); DNA double-strand break processing (7); removal of nonhomologous ends (1); DNA replication (97); DNA topological change (3); DNA replication initiation (24); DNA replication termination (1); DNA repair (195); base-excision repair, AP site formation (6); nucleotide-excision repair, DNA gap filling (5); DNA damage tolerance (15); DNA catabolic process (2); DNA recombination (94); DNA integration (15); DNA strand elongation (24); heteroduplex formation (1); mitochondrial DNA metabolic process (10); DNA replication, Okazaki fragment processing (4); meiotic DNA double-strand break formation (3); DNA strand invasion (6); maintenance of DNA repeat elements (6); DNA-templated DNA replication maintenance of fidelity (19); DNA biosynthetic process (48); G-quadruplex DNA formation (1)
